CUX2 (cut like homeobox 2)
Homo sapiens, ChEA3 tissue library, innate immunity

Content: genes co-expressed with the factor in samples of this tissue

Co-expressed genes (300):
ITM2C, RGS7, SCAMP5, EPHB1, SMPD3, AJAP1, VIPR2, COL26A1, ZDHHC17, PACSIN1, GRIN1, EPHA2, INPP4A, LILRA4, KCNK10, AC008984.6, KIRREL3, OR13E1P, GRAMD1B, PLXNA4, TMIGD2, PTPRS, PLCXD2, KRT8P5, CLIC3,
ABCA2, TCF4, SLC25A47P1, MMRN1, CCDC50, NOTCH4, PLD4, KCNK1, NIBAN3, PTCRA, GUCY2D, RP11-100G15.10, CCDC186, FHIP1A, RASD1, RIMS3, STRBP, MZB1, VASH2, YPEL1, SLC12A3, ABHD15, LDC1P, NR5A1, LCNL1,
SHD, ERN1, PLVAP, DERL3, OR3A3, SETBP1, CCDC183, PFKFB2, SDK2, ZFAT, PTK7, AZIN2, PPM1J, MRPS31P5, DDX17, TRAF4, DIPK1B, MMP23B, TARBP1, MAP1A, CDHR5, RUNX2, RP11-203M5.6, KCNA5, CARD11,
TMEM8B, SLA2, CA8, KCNH8, PCNT, CIB2, CRYM, SMIM5, OBSCN, ATP8A1, ZBTB18, PDXP, PATZ1, MTMR1, SLC4A3, SRSF8, DIPK2A, MDN1, CHML, OGT, LIME1, AFF3, LRCOL1, IRF8, ANKRD53,
GZMB, KDM4B, L3MBTL3, HNRNPA1L2, PAIP2B, TRIM44, KCNK17, ARL5C, LAMP5, SPIB, LANCL1, KCNG2, EIF4ENIF1, BCL7A, FLNB, CARMIL2, SEMA5A, DRD4, DCK, ZP1, TCF3, LDLRAD4, ADD1, ATXN7L3B, RP11-248C1.3,
ERLN, GPR39, SCT, CSNK1E, COL24A1, MPRIP, IL11RA, ZNF512B, SLC35E2B, CADM4, PHEX, MMP11, SIDT1, MBL3P, ASIP, LRRC26, RPS6KA4, PLEKHD1, SEC61A2, NPR2, ALDH5A1, RANBP6, RAP1GAP2, CBFA2T3, SERPINF1,
GNA11, DMTF1, KCNK16, RALGPS1, AEBP1, ADAM22, KLF12, BCL11A, RP11-100G15.7, SNRPN, MMP23A, CLEC4C, LRRN2, ASPNAT, LRRC36, INSYN2A, SMOC1, ARHGEF7, CUL4B, DENND5B, OFD1, KLHL13, STOX1, SH3BP4, DHTKD1,
AHSA2P, PJVK, FCHSD2, BNIP3P41, HRNR, IRF2BP2, CCDC14, ZNF558, LRFN2, FAM167A, SLC12A2, DACT1, SOX4, SLC25A36, NUMA1, UGCG, ENTPD4, SLITRK5, PLEKHG4B, WASF1, MTCL2, CDKN2D, GAB1, UBE2E3, MSL2,
HNRNPH1, NSUN5P1, P2RX2, SLC44A2, E2F5, MCC, PHC3, N4BP2, APP, HNRNPA0, USP24, LRP8, ZNF521, AC007386.3, ULK1, CFAP44, DAAM1, TPM2, MAGED1, KRT71, DACH1, ZNF22, COBLL1, CREBZF, IQCE,
ZXDB, PNISR, ATP2B4, RPRD1A, PIP4K2B, CEP97, ARID1B, UNC119B, BTBD3, ATP8B2, RNF11, PRRC2B, SBF1, FIGNL2, AKAP9, ZNF334, KIF26B, CHD3, ZFTA, TTC39A, ARGLU1, OBSL1, ARHGEF4, KDM3A, MTA1,
YLPM1, C2CD4D, HLTF, LUC7L3, GARNL3, ADGRA3, GSPT2, TMTC4, RP11-356M20.1, SENP6, SCRN1, CPLX1, NR2C2, COBL, IGLON5, AUTS2, CDK5R1, SLC15A4, PNN, ELFN2, CHST10, KLHL33, PCMTD2, ABI2, SEL1L3,
TOP2B, CASD1, RERE, ATOSA, ZMYM2, ARK2C, TNFRSF21, MTURN, GTF2IRD2B, MAGEH1, MSL1, MSI2, PCNX4, PCDHGC3, AP000349.1, AP000349.2, NAA40, PDCD4, SLAIN1, KDM1A, PHF2, SENP2, RBM6, EML5, SCAI
